Organism: Homo sapiens
Source: miEAA, miRPathDB GO Biological process mature

microRNAs (2):
hsa-miR-323b-3p, hsa-miR-4456

microRNA set: nucleoside diphosphate catabolic process
